Curated Gene Ontology annotations of one organism
Evidence codes: ISS sequence or structural similarity

extracellular region (cellular component, GO:0005576)
- APOC1 (Apolipoprotein C-I): located in, ISS

Organism: Panthera pardus
